Set: phosphate ion transmembrane transport (GO:0035435)
Species: Caenorhabditis elegans
Database: WormEnrichr library Coexpression Predicted GO Biological Process 2018
Set type: genes predicted for the term from their co-expression with genes already linked to it

Genes (200):
abt-1, abt-5, acdh-8, acl-13, alg-3, alg-4, aman-3, anp-1, ant-1.3, ant-1.4, aqp-3, B0207.7, B0218.5, B0524.2, bckd-1B, bre-3, C02G6.2, C03C10.2, C05C12.1, C06A8.6, C08F8.6, C09D4.3, C10G11.8, C14A4.13, C14C10.1,
C18H7.4, C25A8.5, C27A7.5, C27D6.11, C27D8.1, C28A5.6, C28F5.4, C33F10.12, C34B2.3, C35E7.10, C49C8.1, C50F4.10, C55B7.10, C55C3.4, C56A3.8, catp-4, catp-7, cbs-2, cdc-25.4, clp-3, clp-6, cnnm-5, cpb-1, cpb-2, cyc-2.2,
cyn-2, cysl-4, D2024.1, D2045.5, dhhc-12, elo-7, elo-8, F17E9.3, F21F3.2, F22B3.8, F23C8.7, F23C8.8, F25F2.1, F26A1.3, F26A1.4, F26E4.5, F32B4.2, F33D11.7, F35C11.3, F36H12.9, F37A4.5, F38E1.3, F41G3.5, F53C3.1, F56F4.3,
F57B9.8, F59A3.8, F59A6.4, fer-1, fis-1, fog-3, frk-1, gcy-12, gcy-2, glct-6, glna-3, glo-4, gskl-2, gsp-3, gsp-4, H05L14.1, hecw-1, his-70, K06H7.8, K07A3.3, K09B11.5, K09E4.1, K11C4.1, kin-21, kin-24,
kin-26, kin-5, kmo-2, M05D6.1, M7.7, marc-1, marc-2, mctp-1, mib-1, mps-3, msp-38, msp-77, nape-2, ncr-2, nkb-2, pck-3, R05H5.4, R10D12.10, R11E3.1, R13H9.6, rnh-1.1, rpn-6.2, scrm-5, scrm-6, scrm-7,
scrm-8, snf-10, snf-2, snf-5, snf-7, snf-9, spe-10, spe-12, spe-15, spe-17, spe-19, spe-21, spe-4, spe-41, spe-55, spe-6, spe-8, sulp-6, T05A7.6, T05C12.1, T05F1.8, T06C10.3, T09B4.7, T11F8.4, T15B12.2,
T19D12.5, T21G5.1, T25B9.4, T25B9.5, tag-191, tag-314, tag-344, ttbk-2.1, ttbk-2.2, ttbk-8.1, ttbk-8.2, twk-37, uggt-2, vglu-2, W01B6.5, W02B12.12, W03A5.1, W03G9.5, W06F12.3, wht-4, wht-5, wht-6, wht-8, Y106G6D.4, Y106G6E.1,
Y116A8C.24, Y38H8A.4, Y39G8C.2, Y43C5B.2, Y47G6A.13, Y52D5A.2, Y65B4A.9, Y69E1A.3, Y69F12A.1, Y71F9AL.2, Y71G12B.27, Y92H12A.2, ZC581.2, ZC581.7, zipt-17, ZK1251.3, ZK354.2, ZK354.6, ZK507.1, ZK507.3, ZK596.2, ZK622.1, ZK666.8, ZK945.8, ZK970.8
